Transcription factor: ZNF384 (zinc finger protein 384)
Species: Homo sapiens
Database: ChEA3 tissue library, breast
Content: genes co-expressed with the factor in samples of this tissue

Co-expressed genes (300):
ATN1, FOXJ2, SCAF4, COPS7A, UBAP2L, PHF21A, MED12, MLF2, CLK2, BCL9, SRCAP, CCDC97, NOP2, HCFC1, RNF44, POM121, PHC1P1, POM121C, CREBBP, SRRM2, R3HDM2, MBD6, ARHGEF7, HNRNPUL1, YY1AP1,
ZMIZ2, PEX5, ATXN2L, ARHGEF11, TULP3, POGZ, SRRM1, TTLL4, CCNI, CHERP, TMEM198B, RP11-22B23.1, PROSER1, RERE, TRIM26, SAMD4B, WNK1, PTPN23, NCOR2, NCOA6, TMEM214, DVL3, ZNF142, CPSF7, AC138969.4,
GABBR1, ETV6, SELENON, WBP11, PHF8, DENND4B, ASCC2, LPCAT3, USP21, SPEN, PTMS, GATAD2B, MEF2D, MAN2A2, SETD1B, MGRN1, MT-ND4L, REPIN1, SYVN1, PHC1, GIT1, PRR12, SF1, WIZ, ZMIZ1,
FBXL14, GIGYF1, BRD1, MT-ND4, RP11-384K6.6, GSK3A, PPRC1, GORASP2, SMG7, CRTC3, FOXJ3, RUSF1, CAMTA2, TOP3B, SMPD4, AGAP6, DDX11, SUGP2, MT-ND5, SNRNP200, MDC1, ATF7, DCP1B, PCIF1, WASF2,
ARHGAP17, LENG8, NFIX, INTS3, TPCN1, TNPO2, GPATCH8, SP2, NPIPA1, CIZ1, C1RL, MAST2, MAU2, CLSTN3, FIZ1, TAFAZZIN, PBX2, KHDC4, DDX12P, KMT2B, BET1L, FUS, KDM6B, CABIN1, ZMYM3,
FBRS, SKI, VAC14, ANKS1A, PHF12, CLASRP, FOXP4, PPP1R10, TENT4A, FBXO41, MT-ND2, INPPL1, NXF1, PCNX3, MT-CYB, IRF2BP2, PPIL2, SAP130, AKAP17A, USP5, MT-CO1, MSTO1, PILRB, KCTD13, PRRC2C,
RAB7A, RBM33, PTOV1, CSNK1D, ZNF865, PRRC2A, PYGO2, TAF6, PKD1P6, ZNF592, AP1G2, DGCR8, CASP2, EP300, TCF7L2, KMT2D, CLPTM1, PCED1A, NBEAL2, ZNF609, SRSF4, PHKA2, NHSL1, EDC4, PPARD,
LZTR1, ZNF862, SPRED2, DOT1L, TEX261, ARF1, ZNF777, TJAP1, EWSR1, CNKSR1, DMAP1, WDTC1, CHTOP, STK36, RP11-274B21.2, FBXO46, ULK1, RGL2, CREB3L2, MZF1, ATP13A1, GLYR1, ZNF521, HERC2P2, PHB2,
RIMKLB, NEURL4, TNFRSF1A, ZHX2, VANGL2, SUPT5H, USP36, FBRSL1, RAB11FIP3, ANKRD17, ACIN1, OTUD5, NUP214, MTCL2, TAF4, DLGAP4, TMEM63A, EP400, GDI1, SNAPC4, UNK, MTSS2, RNF31, NOL4L, RP11-551L14.8,
INTS1, KAT2A, ZNF213, CRAMP1, KMT2E, CDK5RAP3, PI4KA, BRD4, CHKB, MTATP6P1, TAB1, PTPRF, FHIP2B, STK35, ARHGAP33, ZNF618, PNN, MLLT10, CH17-5A7.1, NHSL3, MARF1, ZC3H3, ZNF574, ZFP36L1, FAM157A,
PCBP1, FXYD6, HDAC7, SIX5, PGAP2, PHF1, BCL3, MOSPD3, PARP6, RHOT2, DDX39B, DLX5, ZNF691, ARHGEF25, MAML1, ZNF316, INPP5E, NLGN2, PKD1P1, ZNF692, BRPF3, ARID1A, LRP6, RASD2, ADGRL1,
FOXM1, CIC, TMEM8B, ACADVL, TNRC6C, TEAD3, CDK16, PTBP1, LRCH4, RAB11B, TYK2, DCAF8, SLC12A7, NPIPB3, TAF1C, ARHGEF2, MATCAP1, SORBS3, CDH24, NFIC, ZNF337, SCAP, PIP5K1C, AGAP4, AHSA2P
